# PMC11833364-tcr-14-01-340-supplementary.pdf-32-TP63_TP63

Organism: Homo sapiens
Source: Harmonizome dataset Rummagene Transcription Factor Associations 2026
Set type: transcription factor
Association: gene-transcription factor associations from automated text-mining of biomedical literature
Measurement: association by text-mining

Genes (31):
- ABCG1 (ATP binding cassette subfamily G member 1)
- APOL2 (apolipoprotein L2)
- BASP1 (brain abundant membrane attached signal protein 1)
- EIF4EBP1 (eukaryotic translation initiation factor 4E binding protein 1)
- EMILIN1 (elastin microfibril interfacer 1)
- ERVMER34-1 (endogenous retrovirus group MER34 member 1, envelope)
- EZH2 (enhancer of zeste 2 polycomb repressive complex 2 subunit)
- FOXL1 (forkhead box L1)
- GPR158 (G protein-coupled receptor 158)
- IFITM3 (interferon induced transmembrane protein 3)
- IL7R (interleukin 7 receptor)
- KCNJ8 (potassium inwardly rectifying channel subfamily J member 8)
- MYO5A (myosin VA)
- NUP62CL (nucleoporin 62 C-terminal like)
- PDCD1LG2 (programmed cell death 1 ligand 2)
- PILRA (paired immunoglobin like type 2 receptor alpha)
- PPP1R14C (protein phosphatase 1 regulatory inhibitor subunit 14C)
- PPP4R4 (protein phosphatase 4 regulatory subunit 4)
- PROC (protein C, inactivator of coagulation factors Va and VIIIa)
- PRR5L (proline rich 5 like)
- ROR2 (ROR family WNT receptor 2)
- SCARB1 (scavenger receptor class B member 1)
- SLC52A1 (solute carrier family 52 member 1)
- SMIM3 (small integral membrane protein 3)
- SPAG4 (sperm associated antigen 4)
- SYDE1 (synapse defective Rho GTPase activating protein 1)
- TDO2 (tryptophan 2,3-dioxygenase)
- TFAP2E (transcription factor AP-2 epsilon)
- TGFB1I1 (transforming growth factor beta 1 induced transcript 1)
- VEGFA (vascular endothelial growth factor A)
- ZP3 (zona pellucida glycoprotein 3)

Study: PMC11833364
